Gene set: WP_OPIOID_RECEPTOR_PATHWAYS
Species: Homo sapiens
Database: MSigDB 2026.2.Hs, WikiPathways
Description: Opioid receptor pathways
Exact source: WP5093

Members (34):
- RELA (RELA proto-oncogene, NF-kB subunit)
- GATA4 (GATA binding protein 4)
- MBP (myelin basic protein)
- ADCY8 (adenylate cyclase 8)
- CACNA1B (calcium voltage-gated channel subunit alpha1 B)
- TUBB (tubulin beta class I)
- PRKCG (protein kinase C gamma)
- RAC1 (Rac family small GTPase 1)
- HDAC1 (histone deacetylase 1)
- GNA12 (G protein subunit alpha 12)
- RGS4 (regulator of G protein signaling 4)
- OPRM1 (opioid receptor mu 1)
- PRKCE (protein kinase C epsilon)
- JUP (junction plakoglobin)
- RGS9 (regulator of G protein signaling 9)
- HMOX1 (heme oxygenase 1)
- RPLP2 (ribosomal protein lateral stalk subunit P2)
- BDNF (brain derived neurotrophic factor)
- PGM1 (phosphoglucomutase 1)
- TLR4 (toll like receptor 4)
- ADCY1 (adenylate cyclase 1)
- E2F1 (E2F transcription factor 1)
- ARC (activity regulated cytoskeleton associated protein)
- ALDH9A1 (aldehyde dehydrogenase 9 family member A1)
- OPRL1 (opioid related nociceptin receptor 1)
- TNF (tumor necrosis factor)
- PIK3CG (phosphatidylinositol-4,5-bisphosphate 3-kinase catalytic subunit gamma)
- NEU2 (neuraminidase 2)
- SQSTM1 (sequestosome 1)
- DNMT3A (DNA methyltransferase 3 alpha)
- NOS2 (nitric oxide synthase 2)
- MAP1LC3B (microtubule associated protein 1 light chain 3 beta)
- GNAI2 (G protein subunit alpha i2)
- HSPA8 (heat shock protein family A (Hsp70) member 8)
